phosphopantothenoylcysteine decarboxylase complex
Mus musculus, Gene Ontology annotations

A protein complex that catalyzes decarboxylation of 4'-phosphopantothenoylcysteine to yield 4'-phosphopantetheine; this is the third step in the biosynthesis of Coenzyme A. The complex is homotrimeric in many eukaryotes, but is a heterotrimer in Saccharomyces.

Identifier: GO:0071513
Parent terms: is a catalytic complex; part of cytoplasm
Aspect: cellular component
Evidence codes: IBA biological aspect of ancestor; IEA electronic annotation; ISO sequence orthology

Genes annotated directly (1):
- Ppcdc (phosphopantothenoylcysteine decarboxylase): part of, IBA; IEA; ISO
